Organism: Arabidopsis thaliana
Source: Gene Ontology annotations
Aspect: cellular component
Evidence codes: HDA high-throughput direct assay; IBA biological aspect of ancestor; IDA direct assay; IEA electronic annotation; TAS traceable author statement

Genes annotated directly (25):
- AT1G51650: part of, HDA PMID:18189341; IEA
- AT2G07707 (Plant mitochondrial ATPase, F0 complex, subunit 8 protein): part of, IDA PMID:12681508; HDA PMID:18189341
- AT2G07741 (ATPase, F0 complex, subunit A protein): part of, HDA PMID:18189341; IEA; IBA
- AT2G19680: part of, IBA
- AT3G46430: part of, HDA PMID:18189341
- AT4G26210: part of, IBA
- AT4G29480: part of, IBA
- AT4G30010 (ATP-dependent RNA helicase): part of, HDA PMID:18189341
- AT5G08670: part of, IDA PMID:12681508; HDA PMID:18189341; IEA; IBA
- AT5G08680: part of, IDA PMID:12681508; HDA PMID:18189341; IEA; IBA
- AT5G08690: part of, IDA PMID:12681508; HDA PMID:18189341; IEA; IBA
- AT5G47030 (ATPase, F1 complex, delta/epsilon subunit): part of, IDA PMID:12681508; HDA PMID:18189341; IEA; IBA
- AT5G59613: part of, HDA PMID:18189341
- atp1 (ATPase subunit 1): part of, HDA PMID:18189341; IEA; IBA
- ATP3: part of, HDA PMID:18189341; IEA
- ATP4: part of, IDA PMID:12681508; HDA PMID:18189341; IBA
- ATP5: part of, HDA PMID:18189341
- ATP6-1: part of, HDA PMID:18189341; IEA; IBA
- atp6-2: part of, HDA PMID:18189341; IEA; IBA
- atp8 (ATPase subunit 8): part of, IDA PMID:12681508; HDA PMID:18189341
- atp9 (ATPase subunit 9): part of, HDA PMID:18189341; IEA; IBA
- ATPC1 (ATPase, F1 complex, gamma subunit protein): part of, TAS PMID:1826905; IEA
- ATPC2 (ATPase, F1 complex, gamma subunit protein): part of, TAS PMID:1826905; IEA
- ATPQ: part of, HDA PMID:18189341; IEA; IBA
- MGP1 (MALE GAMETOPHYTE DEFECTIVE 1): part of, IDA PMID:12681508; HDA PMID:18189341; IBA

Genes annotated directly: part of, IEA; IBA (5):
- AT2G07698 (ATPase, F1 complex, alpha subunit protein)
- AtMg00040
- PDE334 (ATPase, F0 complex, subunit B/B', bacterial/chloroplast)
- atpH
- atpB

Genes annotated directly: part of, IEA (4):
- atpA
- atpE
- atpF
- atpI

GO term: proton-transporting ATP synthase complex
A proton-transporting two-sector ATPase complex that catalyzes the phosphorylation of ADP to ATP during oxidative phosphorylation. The complex comprises a membrane sector (F0) that carries out proton transport and a cytoplasmic compartment sector (F1) that catalyzes ATP synthesis by a rotational mechanism; the extramembrane sector (containing 3 a and 3 b subunits) is connected via the d-subunit to the membrane sector by several smaller subunits. Within this complex, the g and e subunits and the 9-12 c subunits rotate by consecutive 120 degree angles and perform parts of ATP synthesis. This movement is driven by the hydrogen ion electrochemical potential gradient.
Identifier: GO:0045259
Synonyms: F1-F0 complex; hydrogen-translocating F-type ATPase complex; hydrogen-transporting ATP synthase complex
Parent terms: is a proton-transporting two-sector ATPase complex; is a cation channel complex; is a respiratory chain complex; is a catalytic complex
